Organism: Homo sapiens
Source: Harmonizome dataset WikiPathways Pathways 2024
Set type: pathway
Association: protein-pathway associations from curated pathways
Measurement: association by literature curation

Genes (136):
AARS2 AIRE ALOX12 AMH AMHR2 ANTXR1 AR ATG7 ATG9A ATM BLM BMP15 BMP6 BMPR1A BMPR1B BMPR2 BNC1 BRCA2 C14orf39 C1orf146 CAV1 CCDC185 CENPE CLPP COX10
CPEB1 CYP17A1 CYP19A1 DAZL DCAF17 DIAPH2 DMC1 EIF2B1 EIF2B2 EIF2B4 EIF2B5 EIF4ENIF1 ELAVL2 ERAL1 ERCC6 ESR1 ESR2 EXO1 FANCA FANCC FANCI FANCL FANCM FIGLA FMR1
FOXL2 FSHR GALT GDF9 GNAS H1-8 HARS2 HAX1 HELQ HFM1 HMMR HROB HSD17B1 HSD17B4 KASH5 KHDRBS1 LAMC1 LARS2 LGR4 LHX8 LIG4 LMNA MCM8 MCM9 MCMDC2
MEIOB MEIOSIN MGME1 MLH1 MND1 MRPS22 MSH4 MSH5 MST1R NANOS3 NBN NLRP11 NOBOX NOTCH2 NR5A1 NUP107 NUP43 PCCA PCCB PGRMC1 PMM2 POF1B POLG POLR2C POLR3H
PPM1B PRDM1 PREPL PRORP PSMC3IP RAD51 RCBTB1 RECQL4 RFWD3 SALL4 SGO2 SHOC1 SIL1 SLX4 SOHLH1 SOHLH2 SOX8 SPATA33 SPIDR STAG3 STAR STRA8 SWI5 SYCE1 SYCP2L
TGFBR3 TP63 TWNK WDR62 WRN WT1 XPNPEP2 XRCC2 XRCC4 ZAR1 ZP3

Gene set: Primary ovarian insufficiency
Link: https://www.wikipathways.org/pathways/WP5461.html
